# PENTOSAN POLYSULFATE

Organism: Homo sapiens
Source: DGIdb

Targets (5):
- CTSC (cathepsin C): NCI
- FGF1 (fibroblast growth factor 1): TEND, TdgClinicalTrial
- FGF2 (fibroblast growth factor 2): NCI, TEND, TdgClinicalTrial
- FGF4 (fibroblast growth factor 4): TEND, TTD, TdgClinicalTrial
- VEGFA (vascular endothelial growth factor A): NCI
